autoinflammation
Homo sapiens, Harmonizome dataset GeneRIF Biological Term Annotations

Set type: biological term
Association: gene-biological term associations from literature-supported statements describing functions of genes
Measurement: association by literature curation

Genes (7):
- CAMP (cathelicidin antimicrobial peptide)
- ISG15 (ISG15 ubiquitin like modifier)
- RBCK1 (RANBP2-type and C3HC4-type zinc finger containing 1)
- NLRP12 (NLR family pyrin domain containing 12)
- AHR (aryl hydrocarbon receptor)
- CASP1 (caspase 1)
- IL1B (interleukin 1 beta)
